Q8T9D1 (part 1 of 2)
Drosophila melanogaster, GTRD 18.06

Method: at least one ChIP-seq meta-cluster of the factor in the promoter, -1000 to +100 bp from the transcription start site

Bound genes (5223):
128up, 14-3-3epsilon, 14-3-3zeta, 140up, 4E-T, 5PtaseI, a10, a6, Aatf, ABCB7, Abcd1, Abcd3, Abi, Abl, Abp1, abs, Acadvl, Acat1, Acat2, Acbp1, ACC, Acf, Ack, Ack-like, Acn,
ACOX1, Acox3, Acsl, Act42A, Actbeta, ACXD, Ada, Ada2a, Ada2b, Ada3, Adar, Adat1, Adf1, AdipoR, Adk2, Adk3, adp, Adsl, Adss, Aduk, Aef1, Afg3l2, aft, Afti, ago,
AGO1, AGO2, AGO3, Agpat1, Agpat2, Agpat3, Agpat4, Agps, agt, Ahcy, AIF, AIMP1, AIMP2, Ak2, Ak6, Akap200, Akt, alc, Aldh-III, Alg-2, Alg1, Alg11, Alg13, Alg2, Alg3,
Alg9, Alh, alien, AlkB, Alp1, Alp12, alph, alpha-Cat, alpha-Catr, alpha-Man-Ia, alpha-Man-Ib, alpha-Man-IIa, alpha-Man-IIb, alpha-Spec, alpha4GT1, alphaSnap, alphaTub84B, Alr, Als2, alt, AMPdeam, Amph, AMPKalpha, amrt, ana1,
ana2, ana3, Ance, anchor, Ank, anne, Anp, Ant2, AnxB11, AnxB9, Aos1, AP-1-2beta, AP-1sigma, AP-2alpha, AP-2mu, AP-2sigma, Apc, aPKC, Apl, apolpp, app, APP-BP1, Appl, Aps, apt,
Apt1, Aptx, AQP, Arc42, Archease, Arf1, Arf6, ArfGAP1, ArfGAP3, Arfip, Arfrp1, Arglu1, Argp, ArgRS, ari-1, Arl1, Arl2, Arl4, Arl5, Arl6IP1, Arl8, armi, Arms, Arp1, Arp10,
Arp2, Arp3, Arpc1, Arpc2, Arpc4, arr, Ars2, Art1, Art4, Art7, Art8, Arts, arx, Asap, Asator, Asciz, asf1, ash1, ash2, Ask1, asl, AsnRS, AsnRS-m, asp, Asph,
AspRS, AspRS-m, asrij, asRNA:CR42547, asRNA:CR42871, asRNA:CR43425, asRNA:CR43463, asRNA:CR43467, asRNA:CR43470, asRNA:CR43730, asRNA:CR43786, asRNA:CR43864, asRNA:CR43889, asRNA:CR43933, asRNA:CR44019, asRNA:CR44031, asRNA:CR44053, asRNA:CR44107, asRNA:CR44169, asRNA:CR44291, asRNA:CR44367, asRNA:CR44368, asRNA:CR44381, asRNA:CR44653, asRNA:CR44690,
asRNA:CR44807, asRNA:CR44850, asRNA:CR44960, asRNA:CR44962, asRNA:CR44982, asRNA:CR44989, asRNA:CR45008, asRNA:CR45009, asRNA:CR45264, asRNA:CR45479, asRNA:CR45481, asRNA:CR45612, asRNA:CR45806, asRNA:CR45874, asRNA:CR45891, asRNA:CR45895, asRNA:CR45912, asRNA:CR46070, asRNA:CR46104, asRNA:CR46107, ast, AstA-R1, asun, Asx, Atac2,
Atac3, Atat, ATbp, Ate1, Atf6, Atg1, Atg13, Atg14, Atg16, Atg17, Atg18a, Atg18b, Atg2, Atg3, Atg5, Atg6, Atg8a, Atg9, atl, atms, atos, Atox1, ATP6AP2, ATP7, ATP8A,
Atpalpha, ATPCL, ATPsynB, ATPsynbeta, ATPsynC, ATPsynCF6, ATPsynD, ATPsyndelta, ATPsynE, ATPsynF, ATPsynG, ATPsyngamma, ATPsynO, Atx2, Atxn7, aurA, aus, aux, ave, awd, Axn, Axs, Axud1, az2, B4,
B52, baf, bai, Baldspot, ball, bam, Bap111, Bap170, Bap55, Bap60, barc, baz, bbc, BBIP1, BBS1, bbx, bc10, BCAS2, bchs, BckdhA, BckdhB, BCL7-like, bcn92, Bdbt, bdg,
Bdp1, bdwf, beag, bel, Bem46, ben, Bet1, Bet3, Bet5, beta'COP, beta-Man, beta-PheRS, beta-Spec, beta4GalNAcTA, beta4GalNAcTB, betaCOP, betaGlu, betaTub56D, Bgb, bgcn, BHD, bic, BicD, Bicra, bif,
bigmax, Bin1, bisc, Bka, Blm, Blos4, blp, blw, Bmcp, bmm, BNIP3, bocks, BOD1, Boh2, boi, bol, bon, bonsai, Boot, BORCS5, BORCS6, BORCS7, borr, botv, Br140,
brat, Brca2, Brd7-9, Brd8, Bre1, Brf, brm, Brms1, brn, Bro, Brr2, Bruce, brun, brv3, BRWD3, bs, bsd, bsf, Bsg, bsk, BTBD9, BtbVII, BthD, Btk, btn,
Btnd, Bub1, Bub3, BubR1, Buffy, bug, BuGZ, Bulli, bun, bur, bves, bwa, Bx, Bx42, bys, c(2)M, c11.1, c12.1, c12.2, C3G, ca, CaBP1, cact, cactin, Cad87A,
Cadps, Caf1-105, Caf1-180, Caf1-55, cal1, CalpA, CalpB, CalpC, Calr, caly, CaMKI, CaMKII, cana, CanB, CanB2, Cand1, Cap-D2, Cap-G, Cap-H2, Caper, Capr, car, CASK, Cat, cav,
caz, cbc, Cbl, Cbp20, Ccdc114, Ccdc58, Ccdc85, CCHa1-R, Ccm3, CCT1, CCT2, CCT3, CCT4, CCT5, CCT6, CCT7, CCT8, Ccz1, CD98hc, Cdc14, Cdc27, Cdc37, Cdc42, Cdc45, Cdc5,
Cdc50, Cdc6, Cdc7, Cdep, CdGAPr, cdi, Cdk1, Cdk12, Cdk2, CDK2AP1, Cdk7, Cdk8, Cdk9, cdm, Cds, ced-6, Cen, CenB1A, CenG1A, Cenp-C, Cep135, Cep164, Cep97, Cerk, cert,
cerv, Cf2, Cftr, cg, CG10011, CG10026, CG10038, CG10055, CG10077, CG10098, CG10137, CG10139, CG10147, CG10151, CG10171, CG10214, CG10222, CG1024, CG10265, CG10274, CG10286, CG10321, CG10324, CG10333, CG10336,
CG10340, CG10343, CG10347, CG10353, CG10366, CG10375, CG10376, CG10405, CG10413, CG10417, CG10418, CG10428, CG10435, CG10444, CG10445, CG10462, CG10465, CG10466, CG10467, CG10470, CG10492, CG10516, CG10543, CG10555, CG10561,
CG10565, CG10576, CG10581, CG10584, CG10600, CG10602, CG10616, CG10631, CG10638, CG10646, CG10674, CG10681, CG10731, CG1074, CG10802, CG10803, CG10804, CG10809, CG10866, CG10874, CG10898, CG10903, CG10904, CG10914, CG10931,
CG10947, CG10948, CG10949, CG10959, CG10973, CG10979, CG10984, CG1103, CG11030, CG11035, CG1105, CG11050, CG11052, CG11076, CG11089, CG11109, CG11110, CG11122, CG11123, CG11125, CG11127, CG11134, CG11141, CG1116, CG11170,
CG11178, CG11180, CG11200, CG11247, CG11248, CG11263, CG11267, CG11279, CG11307, CG11309, CG11342, CG11357, CG11360, CG11362, CG11367, CG11396, CG11398, CG11403, CG11409, CG11413, CG11414, CG11417, CG1142, CG11436, CG11444,
CG11454, CG11456, CG11504, CG11523, CG11537, CG11560, CG11563, CG11583, CG11586, CG11590, CG11593, CG11596, CG11597, CG1161, CG11617, CG11638, CG11658, CG11674, CG11699, CG1172, CG11737, CG11756, CG11777, CG11779, CG11788,
CG11790, CG11791, CG11808, CG11811, CG11839, CG11857, CG11858, CG11882, CG11885, CG11906, CG11920, CG11927, CG11964, CG11970, CG11975, CG11980, CG11983, CG11999, CG12010, CG12016, CG12024, CG12025, CG12054, CG12065, CG12081,
CG12084, CG12091, CG12093, CG12096, CG12099, CG12104, CG12107, CG12112, CG12121, CG12123, CG12128, CG12129, CG12155, CG12159, CG12194, CG12213, CG12219, CG12236, CG12237, CG12299, CG12301, CG12316, CG12321, CG1233, CG12375,
CG12391, CG12547, CG12567, CG12576, CG12608, CG1265, CG12659, CG12698, CG12702, CG1271, CG12713, CG12728, CG12746, CG1275, CG12773, CG12795, CG12818, CG12848, CG12849, CG12851, CG12863, CG12895, CG12929, CG12935, CG12945,
CG12974, CG13001, CG13005, CG13014, CG13032, CG1307, CG13088, CG1309, CG13096, CG13097, CG13123, CG13148, CG1317, CG13177, CG13185, CG13192, CG13204, CG13220, CG13295, CG13319, CG13326, CG13334, CG13339, CG13344, CG13364,
CG13365, CG13373, CG13380, CG13392, CG13398, CG13430, CG1344, CG13484, CG13501, CG13531, CG1354, CG13551, CG13560, CG13585, CG13599, CG1360, CG13601, CG13603, CG13609, CG13623, CG13630, CG13667, CG13671, CG13689, CG13690,
CG13692, CG1371, CG13742, CG13748, CG13751, CG13760, CG13766, CG13771, CG13775, CG13784, CG13806, CG13850, CG13887, CG13893, CG13901, CG13917, CG13926, CG13949, CG13955, CG13970, CG13994, CG14005, CG14036, CG14043, CG1407,
CG14074, CG14102, CG14104, CG14130, CG14135, CG1416, CG14174, CG14182, CG14194, CG14200, CG14207, CG14220, CG14223, CG14230, CG14232, CG14244, CG14252, CG14270, CG14286, CG14292, CG14312, CG14314, CG14322, CG14339, CG14352,
CG1440, CG14408, CG14411, CG14414, CG14434, CG14435, CG14440, CG14441, CG14442, CG14450, CG14464, CG14478, CG14480, CG14543, CG14561, CG14562, CG14610, CG14621, CG14630, CG14641, CG14645, CG14646, CG14647, CG14650, CG14657,
CG14667, CG14671, CG14683, CG14710, CG14711, CG14712, CG14715, CG14721, CG14722, CG14757, CG14764, CG14767, CG14795, CG14803, CG14805, CG14817, CG14829, CG14834, CG1486, CG14860, CG14864, CG14879, CG14882, CG14903, CG1492,
CG14965, CG14966, CG14968, CG14969, CG14971, CG14995, CG15011, CG15012, CG15019, CG15073, CG15083, CG15098, CG15099, CG15111, CG15117, CG15118, CG15120, CG1513, CG15141, CG15160, CG15208, CG15213, CG15237, CG1529, CG15308,
CG15317, CG1532, CG15356, CG15362, CG15375, CG15386, CG15387, CG15390, CG1542, CG15435, CG15443, CG15445, CG15465, CG15514, CG15525, CG15528, CG15533, CG15535, CG15536, CG15561, CG15601, CG15701, CG1571, CG15715, CG15717,
CG15739, CG15743, CG15747, CG1575, CG15771, CG1578, CG15812, CG15814, CG1582, CG15877, CG15891, CG15914, CG15916, CG15930, CG1603, CG1620, CG1622, CG1628, CG1632, CG1636, CG1637, CG1640, CG1648, CG1662, CG1663,
CG1671, CG16711, CG16717, CG16721, CG1677, CG16787, CG16812, CG16865, CG16868, CG16888, CG16890, CG16903, CG16935, CG16952, CG16972, CG16974, CG16989, CG17002, CG17019, CG1703, CG17059, CG17065, CG17068, CG17078, CG17127,
CG17141, CG17162, CG17163, CG17168, CG17186, CG17202, CG17207, CG17219, CG17230, CG17233, CG17249, CG17266, CG17271, CG17292, CG17327, CG17328, CG17343, CG17364, CG1737, CG1738, CG17385, CG17486, CG17490, CG17508, CG17528,
CG17544, CG17562, CG17574, CG17597, CG17598, CG17600, CG17625, CG17636, CG1764, CG17648, CG17660, CG17681, CG17683, CG17712, CG17721, CG17734, CG17746, CG17754, CG17834, CG17841, CG1785, CG17855, CG17883, CG1792, CG17977,
CG18011, CG18048, CG18081, CG1812, CG18170, CG18178, CG18213, CG1824, CG18259, CG18273, CG18278, CG18343, CG1840, CG18428, CG1847, CG18476, CG18508, CG18528, CG18549, CG18596, CG18659, CG18661, CG18731, CG18749, CG18766,
CG18809, CG1896, CG1902, CG1910, CG1943, CG1951, CG1965, CG1998, CG2004, CG2006, CG2017, CG2059, CG2061, CG2076, CG2116, CG2126, CG2147, CG2162, CG2182, CG2186, CG2200, CG2201, CG2202, CG2211, CG2217,
CG2218, CG2225, CG2246, CG2247, CG2258, CG2260, CG2310, CG2321, CG2493, CG2519, CG2614, CG2617, CG2656, CG2685, CG2691, CG2694, CG2698, CG2701, CG2712, CG2747, CG2765, CG2790, CG2794, CG2811, CG2818,
CG2852, CG2875, CG2887, CG2889, CG2906, CG2909, CG2921, CG2924, CG2926, CG2931, CG2972, CG2991, CG30015, CG30020, CG30059, CG3008, CG3009, CG30091, CG30094, CG30096, CG30100, CG30105, CG30108, CG30109, CG30120,
CG30122, CG30156, CG30159, CG30161, CG30183, CG3021, CG30289, CG30291, CG30338, CG30349, CG30379, CG3038, CG30389, CG30392, CG30394, CG3040, CG30414, CG30427, CG3045, CG30467, CG30484, CG30496, CG3061, CG3065, CG3085,
CG31021, CG3104, CG31041, CG31064, CG3107, CG31100, CG31122, CG31125, CG31141, CG31195, CG31211, CG31220, CG31223, CG31224, CG31229, CG31249, CG31251, CG31278, CG31301, CG31342, CG31344, CG31360, CG31368, CG31381, CG31457,
CG31460, CG31493, CG31510, CG31516, CG31523, CG31550, CG3156, CG31626, CG3163, CG31635, CG31636, CG31637, CG31638, CG3165, CG31650, CG31678, CG31715, CG31717, CG31729, CG31743, CG31776, CG31789, CG31798, CG31800, CG31855,
CG31875, CG31886, CG31898, CG31908, CG31917, CG31922, CG31955, CG31957, CG31974, CG3198, CG31998, CG32017, CG32022, CG32066, CG32075, CG32091, CG32095, CG32100, CG32112, CG32147, CG32195, CG32202, CG32221, CG3223, CG3224,
CG32243, CG3225, CG3226, CG32263, CG32264, CG32267, CG32276, CG32280, CG32313, CG32318, CG32344, CG32409, CG32425, CG32428, CG32436, CG32452, CG32473, CG32485, CG32486, CG3253, CG32533, CG32536, CG32537, CG32554, CG32573,
CG32576, CG32579, CG32590, CG32599, CG32625, CG32638, CG32679, CG32706, CG32708, CG32756, CG32767, CG3277, CG32772, CG3281, CG32814, CG32832, CG32856, CG3294, CG33017, CG33062, CG3308, CG3309, CG33095, CG33096, CG33107,
CG33111, CG33116, CG33155, CG33169, CG33170, CG33203, CG33217, CG33228, CG33230, CG33298, CG33331, CG33332, CG3335, CG3337, CG33493, CG33494, CG33514, CG33523, CG33635, CG33672, CG33679, CG3368, CG33695, CG33722, CG33791,
CG3386, CG33932, CG33941, CG33981, CG33995, CG34001, CG34015, CG3402, CG34033, CG3407, CG3408, CG34116, CG34126, CG34132, CG34133, CG34140, CG34150, CG34159, CG34163, CG34164, CG34174, CG34183, CG34195, CG34199, CG3420,
CG34200, CG34203, CG34213, CG34242, CG34288, CG34290, CG3430, CG34308, CG34310, CG34313, CG34315, CG3434, CG34345, CG34348, CG34355, CG3436, CG34376, CG34396, CG34408, CG3448, CG3500, CG3505, CG3527, CG3529, CG3534,
CG3548, CG3556, CG3558, CG3587, CG3594, CG3609, CG3618, CG3626, CG3631, CG3632, CG3634, CG3638, CG3651, CG3652, CG3662, CG3698, CG3702, CG3704, CG3732, CG3735, CG3740, CG3744, CG3760, CG3764, CG3776,
CG3777, CG3803, CG3808, CG3815, CG3817, CG3847, CG3857, CG3862, CG3894, CG3902, CG3909, CG3918, CG40045, CG40191, CG4022, CG40228, CG4036, CG4041, CG4049, CG4074, CG4080, CG4098, CG4101, CG41099, CG41128,
CG4119, CG4174, CG4186, CG4210, CG42232, CG42238, CG42239, CG42245, CG42258, CG42260, CG42271, CG42306, CG42307, CG42324, CG42336, CG42340, CG42360, CG42361, CG42371, CG42372, CG42374, CG4239, CG42455, CG42488, CG42496,
CG42497, CG42512, CG42516, CG42518, CG42526, CG42535, CG42542, CG42553, CG42554, CG42568, CG42588, CG42613, CG42637, CG42676, CG42699, CG42724, CG42740, CG42748, CG42788, CG42806, CG4281, CG4282, CG42832, CG42837, CG4293,
CG4294, CG43062, CG43102, CG43155, CG43163, CG4318, CG43190, CG43191, CG43229, CG4332, CG43342, CG43367, CG4338, CG4360, CG4364, CG43736, CG43739, CG43783, CG43867, CG4390, CG43954, CG44000, CG44001, CG44088, CG44194,
CG44242, CG44249, CG44286, CG4440, CG4452, CG44532, CG4455, CG44774, CG44838, CG4502, CG45049, CG45069, CG45085, CG45086, CG45088, CG45089, CG45092, CG45099, CG45100, CG45101, CG4511, CG4537, CG4553, CG4554, CG4558,
CG4596, CG4598, CG4610, CG4611, CG4612, CG4615, CG4619, CG4622, CG4627, CG46280, CG46281, CG46303, CG46309, CG46311, CG46312, CG4645, CG4646, CG4678, CG4679, CG4707, CG4743, CG4751, CG4768, CG4806, CG4820,
CG4853, CG4882, CG4887, CG4896, CG4927, CG4949, CG4951, CG4970, CG4972, CG4975, CG4984, CG5003, CG5004, CG5013, CG5021, CG5026, CG5056, CG5068, CG5080, CG5087, CG5098, CG5104, CG5112, CG5114, CG5116,
CG5131, CG5149, CG5174, CG5180, CG5181, CG5196, CG5199, CG5214, CG5235, CG5250, CG5262, CG5273, CG5274, CG5276, CG5292, CG5339, CG5346, CG5355, CG5359, CG5412, CG5439, CG5447, CG5478, CG5498, CG5500,
CG5510, CG5515, CG5521, CG5532, CG5543, CG5554, CG5555, CG5569, CG5592, CG5611, CG5653, CG5664, CG5674, CG5676, CG5708, CG5715, CG5721, CG5726, CG5742, CG5746, CG5757, CG5776, CG5787, CG5793, CG5800,
CG5805, CG5808, CG5815, CG5823, CG5828, CG5877, CG5880, CG5885, CG5902, CG5913, CG5916, CG5934, CG5946, CG5986, CG5989, CG6005, CG6015, CG6040, CG6051, CG6066, CG6073, CG6083, CG6094, CG6153, CG6171,
CG6179, CG6191, CG6195, CG6204, CG6230, CG6236, CG6254, CG6276, CG6282, CG6294, CG6299, CG6310, CG6324, CG6325, CG6340, CG6409, CG6418, CG6420, CG6425, CG6428, CG6443, CG6454, CG6470, CG6479, CG6511,
CG6550, CG6565, CG6567, CG6583, CG6607, CG6610, CG6621, CG6650, CG6654, CG6659, CG6664, CG6674, CG6685, CG6686, CG6689, CG6693, CG6695, CG6700, CG6701, CG6707, CG6712, CG6724, CG6729, CG6761, CG6766,
CG6788, CG6791, CG6805, CG6833, CG6843, CG6845, CG6878, CG6923, CG6928, CG6937, CG6961, CG6962, CG6966, CG6983, CG6984, CG6999, CG7006, CG7011, CG7029, CG7044, CG7065, CG7071, CG7099, CG7101, CG7115,
CG7130, CG7133, CG7137, CG7139, CG7148, CG7156, CG7166, CG7168, CG7182, CG7215, CG7218, CG7220, CG7227, CG7239, CG7246, CG7272, CG7275, CG7289, CG7322, CG7326, CG7332, CG7341, CG7369, CG7376, CG7379,
CG7394, CG7430, CG7453, CG7457, CG7483, CG7484, CG7488, CG7506, CG7518, CG7523, CG7536, CG7544, CG7546, CG7556, CG7564, CG7565, CG7600, CG7611, CG7632, CG7639, CG7646, CG7650, CG7655, CG7656, CG7685,
CG7692, CG7707, CG7728, CG7730, CG7739, CG7741, CG7744, CG7745, CG7747, CG7766, CG7772, CG7785, CG7789, CG7791, CG7824, CG7840, CG7849, CG7857, CG7872, CG7878, CG7879, CG7881, CG7903, CG7914, CG7920,
CG7943, CG7945, CG7950, CG7966, CG7970, CG7974, CG7985, CG7987, CG7997, CG8003, CG8004, CG8010, CG8026, CG8031, CG8032, CG8064, CG8079, CG8089, CG8093, CG8097, CG8132, CG8135, CG8142, CG8149, CG8155,
CG8159, CG8173, CG8176, CG8187, CG8188, CG8191, CG8195, CG8204, CG8209, CG8230, CG8243, CG8249, CG8281, CG8289, CG8298, CG8312, CG8314, CG8319, CG8321, CG8326, CG8360, CG8366, CG8372, CG8388, CG8389,
CG8399, CG8405, CG8414, CG8435, CG8441, CG8490, CG8500, CG8507, CG8516, CG8520, CG8526, CG8531, CG8545, CG8569, CG8578, CG8611, CG8613, CG8617, CG8635, CG8668, CG8671, CG8675, CG8677, CG8679, CG8726,
CG8728, CG8765, CG8778, CG8788, CG8814, CG8818, CG8833, CG8834, CG8837, CG8839, CG8841, CG8858, CG8892, CG8908, CG8915, CG8924, CG8929, CG8939, CG8944, CG8950, CG8993, CG9004, CG9008, CG9018, CG9030,
CG9044, CG9062, CG9067, CG9084, CG9107, CG9114, CG9135, CG9150, CG9154, CG9166, CG9171, CG9175, CG9205, CG9213, CG9215, CG9231, CG9240, CG9257, CG9281, CG9300, CG9302, CG9304, CG9328, CG9330, CG9344,
CG9346, CG9356, CG9386, CG9393, CG9399, CG9406, CG9426, CG9427, CG9467, CG9471, CG9485, CG9515, CG9536, CG9577, CG9588, CG9609, CG9626, CG9630, CG9636, CG9641, CG9643, CG9662, CG9663, CG9667, CG9674,
CG9705, CG9727, CG9752, CG9775, CG9776, CG9784, CG9795, CG9799, CG9801, CG9849, CG9853, CG9855, CG9875, CG9902, CG9915, CG9917, CG9921, CG9922, CG9933, CG9945, CG9948, CG9951, CG9953, CG9986, CG9992,
Charon, chb, Chc, Chchd2, Chchd3, Chd1, Chd3, CheA56a, CheB42c, CheB93a, Chi, chic, chico, chif, chk, ChLD3, chm, Chmp1, CHOp24, Chpf, Chrac-14, Chrac-16, Chro, Cht11, Ciao1,
CIAPIN1, cib, cic, cid, cindr, Cip4, Cisd2, Ciz1, ck, CkIalpha, CkIIalpha, CkIIalpha-i1, CkIIbeta, ckn, Cks30A, Clamp, Claspin, Clbn, Clc, ClC-b, ClC-c, Clic, CLIP-190, Clp, ClpP,
ClpX, CLS, clu, cmb, cmet, Cmtr1, cn, CNBP, cnc, cni, cnn, cno, Cnot4, Cnx99A, Coa7, coil, cold, colt, Cont, conv, Coq2, Coq6, Coq7, Coq9, CoRest,
coro, corolla, Cortactin, cos, Cox17, COX4, COX5A, COX5B, COX6B, COX7A, COX7B, COX7C, COX8, Cp110, Cp190, cpa, cpb, Cpes, Cpr, Cpr60D, Cpsf100, Cpsf160, Cpsf6, Cpsf73, CR14117,
CR15345, CR18217, CR31032, CR33221, CR33222, CR33319, CR40190, CR43142, CR43158, CR43240, CR43361, CR43670, CR43671, CR43727, CR44383, CR45315, Crag, crb, crc, CrebB, Creld, crim, Crk, crn, crok,
crol, crp, crq, Crtc, Cse1, Csk, CSN1b, CSN3, CSN4, CSN5, CSN6, CSN7, CSN8, Csp, CstF50, CstF64, csw, cta, CtBP, CTCF, CtIP, Ctl2, ctp, Ctr1A, Ctr9,
ctrip, CtsB, CtsF, CtsK1, CtsL1, CtsL4, Ctu2, Cubn2, cue, cuff, Cul1, Cul2, Cul3, Cul4, Cul5, Cul6, cup, cutlet, cv, cyc, CycA, CycB, CycB3, CycC, CycD,
CycE, CycG, CycH, CycT, CycY, Cyfip, Cyp1, cyp33, Cyp40, Cyp6a22, cype, Cypl, cyr, CysRS, cyst, Cyt-b5, Cyt-c-p, Cyt-c1, D1, D12, d4, da, DAAM, Daao1, Dab,
daed, dah, Dap160, Dark, Daxx, dbo, Dbp45A, Dbp73D, Dbp80, Dci, dco, DCP1, DCP2, Dcps, Dcr-2, DCTN1-p150, DCTN3-p24, DCTN4-p62, DCTN5-p25, DCTN6-p27, Dd, Ddx1, Ddx56, Deaf1, defl,
del, deltaCOP, Den1, Der-1, Der-2, Desat1, Det, Df31, Dg, Dgat2, Dgkepsilon, dgo, Dgp-1, dgrn, dgt1, dgt2, dgt3, dgt4, dgt5, Dh44, Dhc36C, Dhc64C, Dhdds, Dhod, Dhpr,
Dhps, Dhx15, dia, Diap1, Diap2, didum, Diedel, dikar, Dim1, Dip-C, DIP1, DIP2, Dis3, dj-1beta, Dlc90F, Dlg5, Dlic, Dlip1, Dlip2, Dlip3, Dlish, dlp, dlt, dmpd, dmrt93B,
dmt, Dmtn, DnaJ-1, DnaJ-60, DnaJ-H, DNAlig1, Doa, dob, dock, dod, Dok, Dolk, dom, dome, dop, dor, Dora, dos, Dp, Dp1, dpa, Dpck, DPCoAC, Dph1, Dph2,
Dph4, Dph5, Dpit47, Dpm1, Dpm2, Dpm3, DppIII, Dpy-30L1, Drak, Drat, dre4, Dredd, Dref, Drep2, Drice, drk, Droj2, Dronc, drongo, drosha, Drp1, drpr, Drsl1, Drsl6, dsd,
dsh, Dsp1, dtn, Duba, DUBAI, dup, Dus1, Dus4, dUTPase, dwg, dx, Dyb, Dyrk3, E(bx), E(Pc), e(r), E(var)3-9, e(y)2b, e(y)3, E2f1, E2f2, ea, Eaf, Eaf6, eag,
ear, eas, Eato, Eb1, ebi, ebo, ec, ecd, Echs1, eco, Edc3, Edem1, Edem2, EDTP, eEF1alpha1, eEF1beta, eEF1delta, eEF1gamma, eEF2, eEF5, Efa6, eff, Efr, Egfr, egg,
egh, egl, Egm, Ehbp1, eIF1, eIF1A, eIF2A, eIF2alpha, eIF2Bbeta, eIF2Bdelta, eIF2Bepsilon, eIF2beta, eIF3a, eIF3b, eIF3c, eIF3d1, eIF3f1, eIF3h, eIF3j, eIF3k, eIF3l, eIF4A, eIF4E1, eIF4E6, eIF4EHP,
eIF4G1, eIF4G2, eIF4H1, eIF5, eIF5B, eIF6, Eip63E, elg1, elm, EloA, EloB, EloC, Elp1, Elp2, Elp3, Elp4, Elp5, Elys, ema, emb, EMC1, EMC10, EMC2A, EMC2B, EMC3,
EMC4, EMC5, EMC6, EMC7, EMRE, ena, enc, EndoA, EndoG, EndoGI, endos, enok, Enoph, ens, Ent1, Eogt, Epg5, Eph, Ephrin, Epp, epsilonCOP, Ercc1, eRF1, eRF3, ergic53,
Ero1L, ERp44, ERp60, ERR, esc, escl, Esyt2, Etfb, Etl1, Ets96B, Ets97D, Evi5, ewg, exd, Exo70, Exo84, exu, ey, fab1, Fadd, faf, Faf2, Fak, fal, FAM21,
Fam92, Fancd2, FANCI, Fancl, Fancm, fand, Fas1, Fatp1, fax, FBgn0001974, FBgn0010812, FBgn0014002, FBgn0015393, FBgn0021818, FBgn0022772, FBgn0026370, FBgn0027885, FBgn0028974, FBgn0029899, FBgn0030294, FBgn0031821, FBgn0031842, FBgn0032361, FBgn0033356, FBgn0033465,
FBgn0035416, FBgn0035707, FBgn0035987, FBgn0036660, FBgn0036998, FBgn0036999, FBgn0037010, FBgn0037636, FBgn0038421, FBgn0039450, FBgn0039959, FBgn0040237, FBgn0044510, FBgn0051713, FBgn0052226, FBgn0053199, FBgn0058178, FBgn0082953, FBgn0086047, FBgn0086082, FBgn0259234, FBgn0259700, FBgn0259704, FBgn0259705, FBgn0259979,
FBgn0260441, FBgn0261014, FBgn0261353, FBgn0261381, FBgn0263740, FBgn0263755, FBgn0264751, FBgn0265193, FBgn0265434, FBgn0266452, FBgn0267727, FBgn0267912, fbl, Fbl6, FBXO11, Fbxo42, Fdh, fdl, Fdx2, FeCH, Fem-1, feo, fh, Fib, Fibp,
Fign, fipi, Fis1, Fit1, Fit2, Fkbp12, Fkbp39, Fkbp59, fl(2)d, Flacc, Flad1, FLASH, flfl, fliI, fln, Flo2, flr, flw, Fmr1, fmt, Fnta, foi, FoxK, Fpps, fra,
FRG1, frj, Frl, frtz, fry, fs(1)h, fs(1)K10, fs(1)N, fs(1)Yb, Fs(2)Ket, fs(2)ltoPP43, fsd, Fsn, ftz-f1, fu, FucT6, Fur1, fwd, fwe, fy, fz4, fzr, fzy, g, G9a
